Organism: Homo sapiens
Source: Rat Genome Database disease ontology annotations
Evidence codes: EXP inferred from experiment; IAGP association of genotype and phenotype

Genes annotated directly (2):
- KRT83 (keratin 83): IAGP from ClinVar; IAGP from ClinVar PMID:25741868; IAGP from ClinVar PMID:28492532
- KRT86 (keratin 86): EXP from CTD

Further genes annotated to more specific terms (1):
KRT81

Disease: monilethrix
A hair disease that is characterized by short, easily broken hair that results in alopecia and has material basis in mutations in genes for type II hair cortex keratins.
Identifier: DOID:0050472
Synonyms: MNLIX; nodose hair
Parent terms: is a autosomal dominant disease; is a hair disease; is a Genetic Skin Diseases; is a Multiple Abnormalities
Child terms with annotated genes: monilethrix 1 (2); monilethrix 2 (1); monilethrix 3 (1)
